HERPUD2 (Homo sapiens): relations recorded in MSigDB transcription factor motif sets

HERPUD2 has its expression controlled by E4F1; ELK1; GABPA; GABPB2; LHX3; MYB; NKX2-1; PAX4; PRRX2; SP1; VSX1; ZHX2.